BCL11A (BCL11 transcription factor A)
Homo sapiens, ChEA3 tissue library, lymphatic

Content: genes co-expressed with the factor in samples of this tissue

Co-expressed genes (300):
BCAS4, P2RX5-TAX1BP3, RPL32P1, CD180, HVCN1, SLC35E3, ZNF793, QRSL1, RNFT2, PEX26, CMB9-22P13.1, HYPK, SAG, LY86, MPLKIP, VPREB3, HLA-DPB1, TERB1, TRIM72, ZNF556, BNIP3P37, RP3-340H11.2, FRRS1L, DDX50P1, CFAP97D1,
HMGB1P39, ENSAP1, TNFRSF13C, RP11-503N18.5, RPL21P75, IGHVII-30-43, CD40, ZNF554, PCDHGA6, ZFP14, BCL7A, AL354828.1, MPV17L, RP11-270M14.1, ARL11, AC073065.3, MBD4, HMGB1P21, ZNF90, RBM22P2, XXBAC-BCX105G6.12, TSPAN10, RP11-208P4.1, RP11-346I3.2, RUNDC1,
RP1-3E10.2, RSBN1L, CTC-539A10.7, RP11-542E6.3, WDR17, MARCHF1, ACBD7, C2orf81, BFSP2, RPL39L, RAP1AP, H3-5, COPS7B, RP3-476K8.4, MEF2C, RPS15AP25, SPINK9, RPLP1P11, RP11-344H11.5, SEPTIN7P7, HSP90AB6P, NPM1P8, NOS1, RP1-182O16.1, SNX22,
MGC2752, RP11-820K3.2, MTFMT, RAD9A, ATG10, GTF2IRD2, EAF2, AC012454.4, ZNF791, CARM1LP, HNRNPKP3, LIN28A, DSE, RPS23P7, RP11-339B9.1, RP11-543E8.2, RP11-1099M24.7, PTMAP2, HLA-DQA1, ZNF439, TCEA1P3, TSLIG3C, RP11-159K7.1, RPL10P1, CCDC122,
NACA4P, MTND2P12, RP3-510O8.3, RP11-473P24.2, PRR27, POU2F2, FAM221A, RP11-12J10.3, LRTOMT, FSCN3, GABPB2, RP11-566K19.12, DEGS2, TMEM154, CTC-559E9.2, C2orf80, BANK1, HMGB1P12, HLA-DOB, HLA-DQB1, RP11-666O2.5, CTC-661I16.2, RPL21P106, RPS23P6, RP4-570O12.2,
RP11-444B24.2, NANOG, PIN4P1, RPL17P40, SLC12A3, GMEB1, HMGB3P11, GFRAL, MED28, HLA-DMB, TRMT10B, STRBP, RPL36A-HNRNPH2, PABPC3, SLC5A10, RPS4XP20, LYRM4, ARMC10, GDPGP1, BSND, TLR10, LYL1, RP11-864N7.2, RP3-417G15.1, HAP1,
RP11-153I24.5, ZNF396, RHBG, CTC-281F24.3, AC016712.1, MPIG6B, NUCKS1P1, RP1-102G20.2, OPA3, RP11-209M4.1, RP5-837J1.1, CACNG2, RP5-836E8.1, RP11-809N15.3, ZDHHC24, KCNK12, ARL17B, WBP11P1, IAPP, ZNF397, RP1-34L19.1, RPL21P135, EBF1, RPS8P6, TMEM266,
HDIP1, ACTBL2, AC092569.2, POU5F1B, RPSAP28, CD37, SLC60A2, RP11-343B5.1, C15orf40, MOG, DISP2, CFAP107, RP11-43P5.1, RP11-123M21.2, MS4A1, RP11-52I18.1, CHST5, HNRNPA1P46, PMCHL1, FRG2, RIPPLY3, RPL13AP6, CD79A, ERICH1, ZNF713,
C17orf75, C8orf44, RP11-382D8.5, HERC2P8, SNX29P2, TMCO5B, HSD17B13, ZNF506, PLA2G2C, RP4-775C13.1, CDV3P1, RP3-406A7.3, METTL21A, RP11-265D20.1, RP9, H2AC25, RP11-691N7.6, TRIM60, HNRNPA1P40, CNNM2, RP11-229A12.2, RP11-359H3.1, OR13I1P, RP11-389O22.4, PAAF1,
LRRFIP1P1, HNRNPA1P54, TMEM192, AC008686.1, SNRPD1, ATP1B4, CTD-2550O8.5, METTL2B, PRCD, STK17A, HERC2P5, SERBP1P3, AP000619.6, ZNF26, NCF1C, RP1-146I3.1, CTD-2186M15.1, BORCS8-MEF2B, FCHSD2, RPS6P20, COX5BP1, DIRAS2, SLC52A1, TSLIG1, BORCS8,
AC016712.2, AC092638.2, RP13-93L13.2, ITSN2, TTC19, HLA-V, RAB30, MICOS10-NBL1, RP3-339A18.3, TMEM134, UBE2D3P1, HMGB3P31, PPM1K, LRRC57, USP6NL, AC019109.1, GOLGA6L1, RP11-512F24.1, LYRM7, TNFRSF17, ZC3H8, RSKR, POLD4, CDHR4, YWHAQP7,
ZBTB8B, AGPS-DT, RPP14, DCAF13P2, LPAR5, KCNA7, RP5-859M6.1, MTCO2P33, MTND4P30, CRX, RP11-329A14.2, POU2AF1, UBE2D2, LRRC37A7P, MRPS17P1, HSPD1P8, ZNF570, BLK, RPS20P22, RPL21P40, YWHAQP5, FBXW10, PAX5, AIM2, PDCD7
